Set: MP_INCREASED_B_1_B_CELL_NUMBER
Species: Mus musculus
Database: MSigDB 2026.2.Mm, Mammalian Phenotype Ontology
Description: greater number of the subset of B cells found predominantly in the peritoneum, pleural cavities, and spleen, and enriched for self-reactivity
Exact source: MP:0004977

Members (55):
Aldh1l2, Atm, Avpr1a, Bach2, Bank1, Bcl3, Card11, Ccr6, Cd22, Cd6, Cd72, Cxcl13, Dicer1, Dock2, Ebf1, Elmo1, Fcmr, Fnip1, Ighm, Ikzf1, Inpp5d, Irf1, Irf8, Itgb2, Jak3,
Klhl14, Klhl6, Lmbr1l, Lnx1, Lta, Ltbr, Lyn, Mir150, Nfkb2, Pax5, Pdcd1, Pik3ap1, Pik3cd, Pik3r1, Pirb, Pnp, Prkdc, Ptpn6, Ptprc, Rac2, Rasgrp1, Rorc, Samsn1, Sh2b2, Siglecg,
Spi1, Stk4, Tg, Tnip1, Xrcc5
